Organism: Homo sapiens
Source: miEAA, TransmiR Transcription factors precursor

microRNAs (50):
- hsa-let-7f-2
- hsa-mir-10396a
- hsa-mir-12122
- hsa-mir-12132
- hsa-mir-1244-1
- hsa-mir-1913
- hsa-mir-3116-1
- hsa-mir-3155b
- hsa-mir-3188
- hsa-mir-33b
- hsa-mir-3614
- hsa-mir-3621
- hsa-mir-3648-2
- hsa-mir-378h
- hsa-mir-3935
- hsa-mir-4284
- hsa-mir-4450
- hsa-mir-4505
- hsa-mir-4506
- hsa-mir-4513
- hsa-mir-4530
- hsa-mir-4648
- hsa-mir-4654
- hsa-mir-4686
- hsa-mir-4729
- hsa-mir-4756
- hsa-mir-4774
- hsa-mir-5093
- hsa-mir-548aa-2
- hsa-mir-548c
- hsa-mir-5684
- hsa-mir-612
- hsa-mir-661
- hsa-mir-663a
- hsa-mir-6715a
- hsa-mir-6730
- hsa-mir-6753
- hsa-mir-6762
- hsa-mir-6773
- hsa-mir-6775
- hsa-mir-6776
- hsa-mir-6777
- hsa-mir-6787
- hsa-mir-6811
- hsa-mir-6815
- hsa-mir-6872
- hsa-mir-7159
- hsa-mir-8085
- hsa-mir-98
- hsa-mir-9898

microRNA set: APOBEC3B
